# BL4048 (USP32)

Organism: Homo sapiens
Source: Harmonizome dataset NURSA Protein Complexes
Set type: protein complex
Association: protein-protein complex associations by identification of protein in complex recovered using IP-MS
Measurement: protein complex by immuno-precipitation followed by mass spectrometry

Genes (85):
TBC1D10C, MORC3, SMAD7, HSPA1B, PRPF40A, TUBA3E, GALNT18, RIF1, POLR1B, GCN1, HNRNPK, HNRNPM, THAP11, NCOR1, NAT10, SRGAP1, PARP1, DDX17, VARS1, DNAH5, NPM1, LOC100128105, ACTG2, MYH8, SMARCC2,
HSP90AA1, GTF2I, HAGHL, HNRNPU, CALCOCO2, RAD51, RBBP7, RUVBL1, TUBB2A, U2AF1, SPATA2, CRBN, RFC1, RPS27A, NUCLEOLIN, RUVBL2, SRGAP3, PCBP1, RPS3, CACYBP, TOP2B, MKI67, HSPA8, PCBP3, RFX5,
DDX21, MDC1, FLNA, HSPA5, UBR5, ITGA4, TUBB, HSPA6, TOP2A, PYHIN1, TUBB4B, UBQLN4, TUBB6, WDHD1, PBRM1, NUMA1, DNM2, TPR, TUBGCP6, TUBA1C, HSPB1, HMBOX1, H2AC7, POLR1A, SRGAP2,
LMNA, C4B, IFI16, KAT8, RCN1, HSPA2, TOP1, HSP90AB1, JMJD1C, FKBP15
